Rhizomelic chondrodysplasia punctata
Homo sapiens, Human Protein Atlas

Genes (4):
PEX5, AGPS, PEX7, GNPAT
